Relations of Homo sapiens FN1 in MSigDB transcription factor motif sets, through Pathway Commons

FN1 has its expression controlled by CBFA2T2; CBFA2T3; CEBPA; EBF2; ELK1; ETS2; FOXO4; GATA4; GFI1; IRF7; JUN; MAFG; MAZ; MECOM; NFE2; NFE2L1; NKX2-1; POU3F1; SOX9; SRY; STAT4; STAT5A; STAT5B; STAT6; TLX2.
FN1 has its expression controlled by ZEB1.